# Rbm39

Organism: Mus musculus
Source: miEAA, NPInter mature

microRNAs (23):
- mmu-miR-376c-3p
- mmu-miR-494-3p
- mmu-miR-743b-3p
- mmu-miR-496a-3p
- mmu-miR-101a-3p
- mmu-miR-144-3p
- mmu-miR-466i-3p
- mmu-miR-743a-3p
- mmu-miR-16-1-3p
- mmu-miR-362-3p
- mmu-miR-216a-5p
- mmu-miR-327
- mmu-miR-706
- mmu-miR-216b-5p
- mmu-miR-186-3p
- mmu-miR-101b-3p
- mmu-miR-139-3p
- mmu-miR-503-3p
- mmu-miR-340-3p
- mmu-miR-1897-3p
- mmu-miR-541-5p
- mmu-miR-1b-5p
- mmu-miR-329-3p
